# glyoxylate catabolic process

Organism: Gallus gallus
Source: Gene Ontology annotations
Aspect: biological process
Evidence codes: IBA biological aspect of ancestor; IEA electronic annotation

The chemical reactions and pathways resulting in the breakdown of glyoxylate, the anion of glyoxylic acid, HOC-COOH.

Genes annotated directly (3):
- AGXT (alanine-glyoxylate aminotransferase): involved in, IBA; IEA
- AGXT2 (alanine--glyoxylate aminotransferase 2): involved in, IBA; IEA
- HOGA1 (4-hydroxy-2-oxoglutarate aldolase 1): involved in, IBA; IEA

Identifier: GO:0009436
Synonyms: glyoxylate breakdown; glyoxylate catabolism; glyoxylate degradation
Parent terms: is a aldehyde catabolic process; is a glyoxylate metabolic process; is a monocarboxylic acid catabolic process
